Organism: Danio rerio
Source: FishEnrichr library GO Biological Process 2018
Set type: genes annotated to a Gene Ontology biological process

Genes (21):
st6galnac3, si:dkeyp-84f3, zfp64, st6galnac5a, znf280d, znf513a, si:ch211-113e8, znf507, st6galnac6, si:ch211-269m15, LOC568955, st6galnac4, znf142, prdm10, zbtb21, prdm9, znf451, znf827, zbtb35, st6galnac5b, si:dkey-154p10

Gene set: macromolecule modification (GO:0043412)
